Cell type: Misc_165, allen brain
Species: Homo sapiens
Database: Human Reference Atlas ASCT+B tables
Located in: cerebral cortex
Organ: allen brain
References: Siletti, Kimberly et al. 2022. "Transcriptomic diversity of cell types across the adult human brain." bioRxiv. https://doi.org/10.1101/2022.10.12.511898; https://doi.org/10.1101/2022.10.12.511898

Gene markers (2):
LINC02752 RP11-60A8.1
